Organism: Homo sapiens
Source: Enrichr library Enrichr Submissions TF-Gene Coocurrence
Set type: genes that most often occur with a transcription factor in gene lists submitted by users
Resource: http://amp.pharm.mssm.edu/Enrichr

Genes (299):
CHEK1, NOP2, FEM1C, SLC38A2, AZIN1, NOL10, GADD45B, GBE1, NUP153, AURKB, TFRC, UMPS, EIF3A, BRIX1, IPO5, NOB1, PRP4K, ADK, CELSR1, PNO1, NOP14, NOP56, CHORDC1, SRCAP, EIF3B,
SMC2, ODC1, CCT3, FANCA, BRD2, HSP90AB1, SDAD1, BHLHE40, WDR3, TXNIP, STIP1, NOLC1, CSE1L, EEF1E1, TOP2A, TMPO, POLR2A, HIF1A, PSAT1, NDUFAF4, RSL1D1, NIFK, RARS1, SRSF7, BCLAF1,
G3BP1, WDR75, CCNA2, RRS1, DHX15, HNRNPD, MYBBP1A, MCM6, SLC20A1, TCP1, POLR1G, WEE1, EIF5, NOL6, MYC, CCNH, ANXA1, KRR1, MTREX, PA2G4, PDPK1, PSMD14, PNPT1, NMD3, PSMA7,
DDX10, CEBPZ, GEMIN5, PWP1, DDIT4, SFPQ, UTP14A, METAP2, DIS3, PSMC6, MAT2B, DNAJA1, PCNA, CCT4, SET, NAT10, HMOX1, LTV1, PPAT, SLC16A1, CTDSP2, GNL2, PSMC2, NUCLEOLIN, CISD2,
NR3C1, KPNB1, CTPS1, PSMB1, DUSP5, ESF1, HNRNPA2B1, SUB1, PHLDA1, ETF1, POLR1F, UTP4, RGS2, MATR3, CCNB1, CSTF3, BYSL, EIF5B, KLF4, ABCE1, NOC3L, GTPBP4, POLR1B, CSNK1A1, NOL11,
CHEK2, RPF2, TXNRD1, CACYBP, POPDC1, COLEC11, SRSF1, SGK1, PRPF40A, NAA50, LARP4, GNL3, DUSP6, WNK1, NAP1L1, WDR43, SERPINB8, RIF1, ATR, XRCC5, DDX3X, PKM, NOP16, RBM39, ASNS,
TSR1, TEX10, HEATR1, EIF2S1, HNRNPDL, CCT6A, SRSF3, RAD23B, DNPEP, MRPS12, FOS, CITED2, SLC3A2, FUBP1, RIOK1, TOMM70, RANBP2, GART, HSPH1, PIK3R1, UTP20, HOOK2, WDR74, MAK16, FLNB,
NAA15, ARRDC3, MAT2A, LRPPRC, DDX5, POLR1C, PAICS, VIM, PXDN, HSPA5, SERBP1, DDX18, HMGCS1, IARS1, RRP12, ATP6V1B2, CDK6, HSPA9, EPRS1, MAP3K7, USP1, PITRM1, HSPD1, DNTTIP2, WDR36,
EIF2S2, MCM4, IFRD1, JUN, LIMA1, DDR2, DARS1, DIMT1, PTP4A1, PPRC1, MCM3, TFAM, LRIG1, MCL1, CDKN1A, STAT1, CCND1, PLK2, NIP7, NCOA3, PSMA5, RBM25, PABPC1, HNRNPC, SLC7A11,
KPNA2, LYAR, RABGGTB, SYNCRIP, HOOK1, RAN, CCT2, SMC4, LMNB1, SF3B1, PAK1IP1, CCNL1, HSPA8, UCHL5, PRNP, UTP18, HNRNPU, CCN1, PSMA3, LARP1, UTP15, POLR2D, ECT2, MRPS7, SEH1L,
HMGB1, PKN1, DDX20, MKI67, EIF4A2, YRDC, BCCIP, ORC5, DLC1, EGR1, AHCTF1, TUBB, MPHOSPH10, ASF1A, MAPK6, TOP1, TRAF3, AURKA, RPAP3, EBNA1BP2, NPM1, ITM2C, PNN, EIF1, RRP15,
RRM2, DKC1, WDR12, PSMD12, MTHFD2, DDX21, GPI, CCT5, PRKCSH, HSP90AA1, NOP58, TNPO1, CHD1, SERPINE1, HSPA4, XPO1, CDK1, NAMPT, TARS1, SMC3, BCAT1, THBS1, RFC3, DUSP1

Gene list: RIOK2
